# USF2 (upstream transcription factor 2, c-fos interacting) (part 2 of 4)

Organism: Homo sapiens
Source: TFLink, small- and large-scale evidence

Targets, continued:
EEPD1, EFCAB10, EFCAB11, EFCAB12, EFCAB13, EFCAB14, EFCAB5, EFCAB6, EFCAB7, EFEMP1, EFEMP2, EFHB, EFHC1, EFHD1, EFHD2, EFL1, EFNA1, EFNA3, EFNA4, EFNA5, EFNB1, EFNB2, EFR3A, EFR3B, EFTUD2,
EGFL7, EGFL8, EGLN2, EGLN3, EGR1, EGR2, EGR3, EGR4, EHBP1, EHBP1L1, EHD1, EHD2, EHD3, EHD4, EHHADH, EHMT1, EHMT2, EI24, EID1, EID2B, EIF1, EIF1AD, EIF1AX, EIF1AY, EIF1B,
EIF2A, EIF2AK1, EIF2AK2, EIF2AK3, EIF2AK4, EIF2B1, EIF2B2, EIF2B3, EIF2B4, EIF2B5, EIF2D, EIF2S1, EIF2S2, EIF2S3, EIF3A, EIF3B, EIF3D, EIF3E, EIF3F, EIF3G, EIF3H, EIF3I, EIF3J, EIF3K, EIF3L,
EIF3M, EIF4A1, EIF4A2, EIF4A3, EIF4B, EIF4E, EIF4E2, EIF4E3, EIF4EBP1, EIF4EBP2, EIF4EBP3, EIF4ENIF1, EIF4G1, EIF4G2, EIF4G3, EIF4H, EIF5, EIF5A, EIF5A2, EIF5B, EIF6, EIPR1, ELAC1, ELAC2, ELAPOR1,
ELAPOR2, ELAVL1, ELAVL2, ELAVL3, ELF1, ELF2, ELF3, ELK1, ELK3, ELK4, ELL, ELL2, ELL3, ELMO1, ELMO2, ELMO3, ELMOD1, ELMOD2, ELMOD3, ELN, ELOA, ELOB, ELOC, ELOF1, ELOVL1,
ELOVL2, ELOVL3, ELOVL4, ELOVL5, ELOVL6, ELOVL7, ELP1, ELP2, ELP3, ELP4, ELP5, ELP6, EMC1, EMC10, EMC2, EMC3, EMC4, EMC6, EMC7, EMC8, EMC9, EMD, EME1, EME2, EMG1,
EMID1, EMILIN1, EMILIN2, EML1, EML2, EML3, EML4, EML5, EML6, EMP1, EMP2, EMP3, EMSY, EMX1, EN1, EN2, ENC1, ENDOD1, ENDOG, ENDOU, ENDOV, ENGASE, ENHO, ENKD1, ENKUR,
ENO1, ENO2, ENO3, ENO4, ENOPH1, ENOSF1, ENOX2, ENPP2, ENPP3, ENPP4, ENPP5, ENPP7, ENSA, ENTPD1, ENTPD2, ENTPD4, ENTPD5, ENTPD6, ENTPD7, ENTPD8, ENTR1, ENTREP3, ENY2, EOGT, EOLA1,
EOLA2, EP300, EP400, EP400P1, EPAS1, EPB41, EPB41L1, EPB41L2, EPB41L4A, EPB41L4B, EPB42, EPC1, EPC2, EPCAM, EPDR1, EPG5, EPGN, EPHA10, EPHA2, EPHA7, EPHB1, EPHB3, EPHB6, EPHX2, EPHX4,
EPM2A, EPM2AIP1, EPN1, EPN2, EPN3, EPOP, EPOR, EPRS1, EPS15, EPS15L1, EPS8, EPS8L1, EPS8L2, EPS8L3, EPSTI1, ERAL1, ERAP1, ERAS, ERBB2, ERBB3, ERBB4, ERBIN, ERC1, ERC2, ERCC1,
ERCC2, ERCC3, ERCC4, ERCC5, ERCC6, ERCC6L, ERCC6L2, ERCC8, EREG, ERF, ERFE, ERG, ERG28, ERGIC1, ERGIC2, ERGIC3, ERH, ERI1, ERI2, ERI3, ERICH1, ERICH6, ERLEC1, ERLIN1, ERLIN2,
ERLN, ERMAP, ERMARD, ERMN, ERMP1, ERN1, ERN2, ERO1A, ERO1B, ERP29, ERP44, ERRFI1, ERV3-1, ERVK3-1, ESAM, ESCO1, ESCO2, ESD, ESF1, ESPL1, ESPN, ESPNL, ESR2, ESRP1, ESRP2,
ESRRA, ESRRG, ESS2, ESYT1, ESYT2, ESYT3, ETAA1, ETF1, ETFA, ETFB, ETFBKMT, ETFDH, ETFRF1, ETNK1, ETNK2, ETNPPL, ETS1, ETS2, ETV1, ETV2, ETV3, ETV4, ETV5, ETV7, EVA1A,
EVA1C, EVI2A, EVI5, EVI5L, EVL, EVPL, EVPLL, EWSR1, EXD1, EXD2, EXD3, EXO1, EXO5, EXOC1, EXOC2, EXOC3, EXOC3L1, EXOC3L4, EXOC4, EXOC5, EXOC6, EXOC6B, EXOC7, EXOC8, EXOG,
EXOSC1, EXOSC10, EXOSC2, EXOSC3, EXOSC4, EXOSC5, EXOSC6, EXOSC7, EXOSC8, EXOSC9, EXT1, EXT2, EXTL1, EXTL2, EXTL3, EYA2, EYA3, EYA4, EZH1, EZH2, EZHIP, EZR, F11, F11R, F12,
F2, F2R, F2RL3, F3, F5, F7, F8, FA2H, FAABTP, FAAH, FAAH2, FAAP100, FAAP20, FAAP24, FABP1, FABP3, FABP5, FABP6, FABP9, FADD, FADS1, FADS2, FADS3, FADS6, FAF1,
FAF2, FAH, FAHD1, FAHD2A, FAIM, FAIM2, FAM107B, FAM110A, FAM111A, FAM114A1, FAM114A2, FAM117A, FAM117B, FAM120A, FAM120AOS, FAM120B, FAM120C, FAM124A, FAM131A, FAM131C, FAM133B, FAM135A, FAM13A, FAM13B, FAM13C,
FAM149B1, FAM151B, FAM156A, FAM161A, FAM162A, FAM167A, FAM167B, FAM168A, FAM168B, FAM171A1, FAM171A2, FAM171B, FAM174A, FAM174B, FAM174C, FAM177A1, FAM180A, FAM182B, FAM184A, FAM184B, FAM185A, FAM187A, FAM193A, FAM193B, FAM199X,
FAM204A, FAM20B, FAM20C, FAM216A, FAM217B, FAM219A, FAM219B, FAM220A, FAM221A, FAM221B, FAM222A, FAM222B, FAM227A, FAM227B, FAM228A, FAM228B, FAM229A, FAM229B, FAM234A, FAM234B, FAM240C, FAM241A, FAM241B, FAM24B, FAM32A,
FAM3A, FAM3C, FAM3D, FAM47E, FAM50A, FAM50B, FAM53A, FAM53B, FAM53C, FAM76A, FAM76B, FAM78A, FAM78B, FAM81A, FAM86B1, FAM86C1P, FAM89A, FAM89B, FAM8A1, FAM90A1, FAM9B, FAN1, FANCA, FANCB, FANCC,
FANCD2, FANCE, FANCG, FANCI, FANCL, FANCM, FANK1, FAR1, FAR2, FARP1, FARP2, FARS2, FARSA, FARSB, FAS, FASN, FASTK, FASTKD1, FASTKD3, FASTKD4, FASTKD5, FAT1, FAU, FAXC, FAXDC2,
FBF1, FBH1, FBL, FBLN2, FBLN7, FBN1, FBN2, FBN3, FBP1, FBRS, FBRSL1, FBXL12, FBXL13, FBXL14, FBXL15, FBXL16, FBXL17, FBXL18, FBXL19, FBXL2, FBXL20, FBXL3, FBXL4, FBXL5, FBXL6,
FBXL8, FBXL9P, FBXO10, FBXO11, FBXO15, FBXO16, FBXO17, FBXO2, FBXO21, FBXO22, FBXO24, FBXO25, FBXO27, FBXO28, FBXO3, FBXO30, FBXO31, FBXO32, FBXO33, FBXO34, FBXO36, FBXO38, FBXO4, FBXO41, FBXO42,
FBXO43, FBXO44, FBXO45, FBXO46, FBXO48, FBXO5, FBXO6, FBXO7, FBXO8, FBXO9, FBXW11, FBXW2, FBXW4, FBXW5, FBXW7, FBXW8, FBXW9, FCER1A, FCF1, FCGRT, FCHO1, FCHO2, FCHSD1, FCHSD2, FCMR,
FCRL2, FCRL4, FCRLB, FCSK, FDFT1, FDPS, FDX1, FDX2, FDXACB1, FDXR, FECH, FEM1A, FEM1B, FEM1C, FEN1, FER, FERMT1, FERMT2, FERMT3, FERRY3, FEZ1, FFAR2, FGA, FGD4, FGD6,
FGF11, FGF18, FGF21, FGF22, FGF8, FGF9, FGFBP2, FGFR1, FGFR1OP2, FGFR3, FGFR4, FGFRL1, FGG, FGGY, FGL1, FGR, FH, FHAD1, FHIP1A, FHIP1B, FHIP2A, FHIP2B, FHIT, FHL1, FHL2,
FHOD1, FIBCD1, FIBP, FICD, FIG4, FIGNL1, FILIP1L, FIP1L1, FIRRM, FIS1, FITM2, FIZ1, FJX1, FKBP10, FKBP11, FKBP14, FKBP15, FKBP1A, FKBP1B, FKBP2, FKBP3, FKBP4, FKBP5, FKBP7, FKBP8,
FKBP9, FKBPL, FKRP, FKTN, FLAD1, FLCN, FLI1, FLII, FLNA, FLNB, FLOT1, FLOT2, FLRT2, FLT3, FLT3LG, FLT4, FLVCR1, FLVCR2, FLYWCH1, FLYWCH2, FMC1, FMN1, FMNL1, FMNL3, FMO4,
FMO5, FMR1, FN1, FN3K, FN3KRP, FNBP1, FNBP1L, FNBP4, FNDC1, FNDC11, FNDC3A, FNDC3B, FNDC4, FNDC5, FNDC8, FNIP1, FNIP2, FNTA, FNTB, FOCAD, FOLR3, FOS, FOSB, FOSL1, FOSL2,
FOXA3, FOXD1, FOXD3, FOXJ1, FOXJ2, FOXJ3, FOXK1, FOXK2, FOXL1, FOXM1, FOXN2, FOXN3, FOXO1, FOXO3, FOXO4, FOXO6, FOXP1, FOXP2, FOXP4, FOXRED1, FOXRED2, FPGS, FPGT, FPR2, FRA10AC1,
FRAS1, FRAT1, FRAT2, FREM1, FRG1, FRMD4A, FRMD4B, FRMD6, FRMD8, FRMPD1, FRMPD3, FRRS1, FRS2, FRS3, FRY, FRYL, FSAF1, FSCN1, FSD1, FSD1L, FSD2, FSHR, FSIP1, FSIP2, FST,
FSTL3, FSTL4, FTCD, FTCDNL1, FTH1, FTL, FTO, FTSJ1, FTSJ3, FUBP1, FUBP3, FUCA1, FUCA2, FUNDC1, FUNDC2, FUOM, FURIN, FUS, FUT1, FUT6, FUT7, FUT8, FUZ, FXN, FXR1,
FXR2, FXYD1, FXYD3, FXYD4, FXYD5, FXYD6, FXYD7, FYCO1, FYN, FYRD1, FYTTD1, FZD1, FZD3, FZD4, FZD5, FZD6, FZD7, FZD8, FZD9, FZR1, G0S2, G2E3, G3BP1, G3BP2, G6PC2,
G6PC3, G6PD, GAA, GAB1, GAB2, GABARAP, GABARAPL1, GABARAPL2, GABBR1, GABBR2, GABPA, GABPB1, GABPB2, GABRA5, GABRB2, GABRD, GAD1, GADD45A, GADD45B, GADD45G, GADD45GIP1, GADL1, GAK, GAL, GAL3ST1,
GAL3ST2, GALC, GALE, GALK1, GALK2, GALM, GALNS, GALNT1, GALNT10, GALNT11, GALNT12, GALNT14, GALNT18, GALNT2, GALNT4, GALNT6, GALNT7, GALNT8, GALNT9, GALNTL5, GALNTL6, GALP, GALT, GAMT, GAN,
GANAB, GANC, GAPDH, GAPVD1, GAR1, GAREM1, GAREM2, GARIN5A, GARNL3, GARRE1, GARS1, GART, GAS1, GAS2, GAS2L1, GAS2L2, GAS2L3, GAS6, GAS7, GASK1A, GASK1B, GATA1, GATA2, GATA3, GATA4,
GATA5, GATAD1, GATAD2A, GATAD2B, GATB, GATC, GATD1, GATD3B, GATM, GBA1, GBA2, GBE1, GBGT1, GBX1, GBX2, GCA, GCAT, GCC1, GCC2, GCDH, GCFC2, GCH1, GCHFR, GCKR, GCLC,
GCLM, GCN1, GCNT1, GCNT2, GCNT3, GCSAML, GCSH, GDA, GDAP1, GDAP1L1, GDAP2, GDE1, GDF1, GDF15, GDF5, GDF9, GDI1, GDI2, GDPD1, GDPD2, GDPD5, GDPGP1, GEM, GEMIN2, GEMIN4,
GEMIN5, GEMIN6, GEMIN7, GEMIN8, GEN1, GET1, GET3, GET4, GFAP, GFER, GFI1, GFI1B, GFM1, GFM2, GFOD1, GFOD2, GFPT1, GFRA2, GFUS, GFY, GGA1, GGA2, GGA3, GGACT, GGCT,
GGCX, GGH, GGN, GGNBP2, GGPS1, GGT1, GGT6, GGT7, GH1, GH2, GHDC, GHITM, GHR, GHRHR, GHRL, GID4, GID8, GIGYF1, GIGYF2, GIMAP2, GIMAP4, GIMAP5, GIN1, GINM1, GINS1,
GINS2, GINS3, GINS4, GIPC1, GIPC2, GIPR, GIT1, GIT2, GJA3, GJB6, GJC1, GJC3, GK, GK5, GKAP1, GLA, GLB1, GLB1L, GLB1L3, GLCCI1, GLCE, GLDC, GLDN, GLE1, GLG1,
GLI1, GLI2, GLI4, GLIPR1L1, GLIPR1L2, GLIPR2, GLIS2, GLMN, GLMP, GLO1, GLOD4, GLP2R, GLRA1, GLRA3, GLRB, GLRX, GLRX2, GLRX3, GLRX5, GLS, GLS2, GLT8D1, GLT8D2, GLTP, GLUD1,
GLUL, GLYCTK, GLYR1, GM2A, GMCL1, GMDS, GMEB1, GMEB2, GMFB, GMFG, GMIP, GMNN, GMPPA, GMPPB, GMPR, GMPR2, GMPS, GNA11, GNA12, GNA13, GNAI1, GNAI2, GNAI3, GNAL, GNAQ,
GNAS, GNAT1, GNAT2, GNAZ, GNB1, GNB1L, GNB2, GNB4, GNB5, GNE, GNG13, GNG2, GNG4, GNG5, GNG7, GNL1, GNL2, GNL3, GNL3L, GNPAT, GNPDA1, GNPDA2, GNPNAT1, GNPTAB, GNPTG,
GNS, GOLGA1, GOLGA2, GOLGA3, GOLGA4, GOLGA5, GOLGA6A, GOLGA6L2, GOLGA7, GOLGA7B, GOLGA8A, GOLGA8B, GOLGB1, GOLIM4, GOLM2, GOLPH3, GOLPH3L, GOLT1A, GOLT1B, GON4L, GON7, GOPC, GORAB, GORASP1, GORASP2,
GOSR1, GOSR2, GOT1, GOT1L1, GOT2, GPA33, GPAA1, GPALPP1, GPAM, GPANK1, GPAT3, GPAT4, GPATCH1, GPATCH11, GPATCH2, GPATCH2L, GPATCH3, GPATCH4, GPATCH8, GPBP1, GPBP1L1, GPC1, GPC2, GPC5, GPCPD1,
GPD1, GPD1L, GPD2, GPER1, GPHN, GPHRA, GPHRB, GPI, GPKOW, GPLD1, GPM6A, GPM6B, GPN1, GPN2, GPN3, GPNMB, GPR107, GPR108, GPR137, GPR137B, GPR137C, GPR141, GPR143, GPR146, GPR150,
GPR153, GPR155, GPR157, GPR158, GPR15LG, GPR160, GPR162, GPR17, GPR176, GPR180, GPR183, GPR19, GPR20, GPR21, GPR3, GPR35, GPR37, GPR37L1, GPR55, GPR6, GPR78, GPR83, GPR85, GPR87, GPRASP1,
GPRASP3, GPRC5A, GPRC5B, GPRC5C, GPRIN1, GPRIN2, GPS1, GPS2, GPSM2, GPSM3, GPT, GPT2, GPX1, GPX3, GPX4, GPX7, GRAMD1A, GRAMD1B, GRAMD1C, GRAMD2A, GRAMD2B, GRAMD4, GRAP2, GRB10, GRB14,
GRB2, GREB1, GRHL1, GRHPR, GRID1, GRID2, GRIFIN, GRIK3, GRIK4, GRIK5, GRIN1, GRIN2A, GRIN2B, GRIN3B, GRINA, GRIP1, GRIP2, GRIPAP1, GRK1, GRK2, GRK3, GRK4, GRK5, GRK6, GRM1,
GRM2, GRM5, GRM6, GRM8, GRN, GRPEL1, GRPEL2, GRSF1, GRWD1, GSAP, GSDMA, GSDMB, GSDMC, GSDMD, GSDME, GSE1, GSG1L, GSK3A, GSK3B, GSKIP, GSN, GSPT1, GSPT2, GSR, GSS,
GSTA4, GSTCD, GSTK1, GSTM2, GSTM3, GSTO1, GSTO2, GSTP1, GSTZ1, GSX1, GSX2, GTF2A1, GTF2A2, GTF2B, GTF2E1, GTF2E2, GTF2F1, GTF2F2, GTF2H1, GTF2H2C, GTF2H3, GTF2H4, GTF2H5, GTF2I, GTF2IRD1,
GTF3A, GTF3C1, GTF3C2, GTF3C3, GTF3C4, GTF3C5, GTF3C6, GTPBP1, GTPBP10, GTPBP2, GTPBP3, GTPBP4, GTPBP6, GTPBP8, GTSE1, GTSF1L, GUCD1, GUCY1A2, GUCY1B1, GUCY2C, GUF1, GUK1, GUSB, GVQW3, GXYLT1,
GXYLT2, GYG1, GYPB, GYPC, GYS1, GZF1, H1-10, H1-2, H1-3, H1-4, H1-5, H2AC11, H2AC12, H2AC14, H2AC20, H2AC21, H2AC25, H2AC4, H2AC6, H2AC7, H2AJ, H2AX, H2AZ1, H2AZ2, H2BC11,
H2BC12, H2BC14, H2BC15, H2BC17, H2BC18, H2BC21, H2BC26, H2BC3, H2BC4, H2BC5, H2BC9, H3-3A, H3C1, H4C1, H6PD, HAAO, HABP4, HACD1, HACD2, HACD3, HACE1, HACL1, HACL2, HADH, HADHA,
HADHB, HAGH, HAGHL, HAMP, HAND2, HAPLN2, HAPSTR1, HARBI1, HARS1, HARS2, HAS1, HAS2, HAS3, HASPIN, HAT1, HAUS1, HAUS2, HAUS3, HAUS4, HAUS5, HAUS6, HAUS8, HAVCR2, HAX1, HBA1,
HBB, HBEGF, HBM, HBP1, HBQ1, HBS1L, HCCS, HCFC1, HCFC1R1, HCFC2, HCK, HCLS1, HCN1, HCN3, HCRTR1, HDAC1, HDAC10, HDAC11, HDAC2, HDAC3, HDAC4, HDAC5, HDAC6, HDAC7, HDAC8,
HDAC9, HDDC2, HDDC3, HDGF, HDGFL2, HDGFL3, HDHD2, HDHD3, HDHD5, HDIP1, HDLBP, HEATR1, HEATR3, HEATR4, HEATR5A, HEATR5B, HEATR6, HEBP1, HEBP2, HECA, HECTD1, HECTD2, HECTD3, HECTD4, HECW1,
HECW2, HEG1, HELB, HELLS, HELQ, HELT, HELZ, HELZ2, HEMK1, HEMK2, HENMT1, HERC1, HERC3, HERC4, HERC5, HERC6, HERPUD1, HERPUD2, HES1, HES2, HES4, HES6, HES7, HEXA, HEXB,
HEXD, HEXIM1, HEXIM2, HEY1, HEY2, HEYL, HFE, HFM1, HGD, HGFAC, HGH1, HGS, HGSNAT, HHAT, HHATL, HHEX, HHLA1, HIBADH, HIBCH, HIC1, HID1, HIF1A, HIF1AN, HIF3A, HIGD1A,
HIGD2A, HIGD2B, HIKESHI, HILPDA, HINFP, HINT1, HINT2, HINT3, HIP1, HIP1R, HIPK1, HIPK2, HIPK3, HIRA, HIRIP3, HIVEP1, HIVEP2, HIVEP3, HJURP, HK1, HK2, HLA-A, HLA-B, HLA-C, HLA-DMA,
HLA-DMB, HLA-DPA1, HLA-DPB1, HLA-DQA1, HLA-DRA, HLA-F, HLA-G, HLCS, HLF, HLTF, HLX, HM13, HMBOX1, HMBS, HMCES, HMCN1, HMCN2, HMG20A, HMG20B, HMGA1, HMGA2, HMGB1, HMGB2, HMGB3, HMGCL,
HMGCR, HMGCS1, HMGN1, HMGN2, HMGN3, HMGN4, HMGN5, HMGXB3, HMGXB4, HMMR, HMOX1, HMOX2, HMSD, HNF4A, HNF4G, HNRNPA0, HNRNPA1, HNRNPA2B1, HNRNPA3, HNRNPAB, HNRNPC, HNRNPD, HNRNPDL, HNRNPF, HNRNPH1,
HNRNPH2, HNRNPH3, HNRNPK, HNRNPL, HNRNPLL, HNRNPM, HNRNPR, HNRNPU, HNRNPUL1, HNRNPUL2, HNRNPUL2-BSCL2, HOGA1, HOMER1, HOMER2, HOMER3, HOMEZ, HOOK1, HOOK2, HOOK3, HOXA1, HOXA11, HOXA2, HOXA3, HOXA4, HOXA5,
HOXA6, HOXA7, HOXA9, HOXB1, HOXB2, HOXB3, HOXB4, HOXB5, HOXB6, HOXB7, HOXC10, HOXC11, HOXC12, HOXC13, HOXC4, HOXC5, HOXC6, HOXC9, HOXD1, HOXD10, HOXD11, HOXD13, HOXD3, HOXD4, HOXD9,
HP1BP3, HPCA, HPCAL1, HPCAL4, HPDL, HPF1, HPN, HPS1, HPS3, HPS4, HPS5, HPS6, HPSE, HPX, HR, HRAS, HRH1, HRH3, HRK, HROB, HS1BP3, HS2ST1, HS3ST3A1, HS3ST3B1, HS3ST6,
HS6ST1, HS6ST3, HSBP1, HSBP1L1, HSCB, HSD11B1, HSD11B1L, HSD11B2, HSD17B1, HSD17B10, HSD17B11, HSD17B12, HSD17B14, HSD17B2, HSD17B4, HSD17B6, HSD17B8, HSD3B7, HSDL1, HSDL2, HSF1, HSF2, HSF2BP, HSF4, HSH2D,
HSP90AA1, HSP90AB1, HSP90B1, HSPA13, HSPA14, HSPA1A, HSPA1B, HSPA1L, HSPA2, HSPA4, HSPA4L, HSPA5, HSPA6, HSPA8, HSPA9, HSPB1, HSPB2, HSPB2-C11orf52, HSPB6, HSPB9, HSPBAP1, HSPBP1, HSPD1, HSPE1, HSPE1-MOB4,
HSPG2, HSPH1, HTATIP2, HTATSF1, HTD2, HTR1A, HTR1D, HTR3A, HTR5A, HTRA1, HTRA2, HTRA3, HTT, HUS1, HUWE1, HVCN1, HYAL2, HYAL3, HYCC1, HYCC2, HYI, HYKK, HYLS1, HYOU1, HYPK,
IAH1, IAPP, IARS1, IARS2, IBA57, IBTK, ICA1L, ICAM1, ICAM2, ICAM4, ICAM5, ICE1, ICE2, ICMT, ID1, ID2, IDE, IDH1, IDH2, IDH3A, IDH3B, IDH3G, IDI1, IDNK, IDS,
IDUA, IER2, IER3, IER3IP1, IER5, IER5L, IFFO1, IFFO2, IFI16, IFI27, IFI27L1, IFI30, IFI35, IFI6, IFIH1, IFIT1, IFIT3, IFITM1, IFITM10, IFITM2, IFITM5, IFNAR1, IFNAR2, IFNGR1, IFNGR2,
IFNLR1, IFRD1, IFRD2, IFT122, IFT140, IFT172, IFT20, IFT25, IFT27, IFT38, IFT43, IFT46, IFT52, IFT54, IFT56, IFT57, IFT70A, IFT70B, IFT74, IFT80, IFT81, IFT88, IFTAP, IGDCC3, IGDCC4,
IGF1R, IGF2BP1, IGF2BP2, IGF2BP3, IGF2R, IGFBP3, IGFBP5, IGFBP6, IGFL3, IGFL4, IGFLR1, IGHMBP2, IGHV1-3, IGHV3-16, IGHV3-43, IGHV3-48, IGHV7-81, IGLJ1, IGLV1-40, IGLV1-47, IGLV1-51, IGLV11-55, IGLV2-23, IGLV3-19, IGLV3-21,
IGLV3-22, IGLV3-32, IGLV4-3, IGLV4-60, IGLV6-57, IGSF10, IGSF11, IGSF22, IGSF3, IGSF8, IGSF9, IK, IKBIP, IKBKB, IKBKG, IKZF2, IKZF3, IKZF4, IKZF5, IL10RA, IL10RB, IL11, IL11RA, IL12A, IL12B,
IL12RB1, IL12RB2, IL13, IL15RA, IL16, IL17RC, IL17RD, IL18R1, IL18RAP, IL19, IL1R1, IL1R2, IL1RAP, IL1RN, IL20, IL20RA, IL20RB, IL21R, IL23A, IL23R, IL24, IL27, IL2RB, IL3, IL32,
IL34, IL3RA, IL40, IL4I1, IL4R, IL5, IL5RA, IL6R, IL6ST, IL7, ILDR2, ILF2, ILF3, ILK, ILKAP, ILRUN, IMMP1L, IMMP2L, IMMT, IMP3, IMP4, IMPA1, IMPA2, IMPACT, IMPDH1,
IMPDH2, INAFM1, INAVA, INCA1, INCENP, INF2, ING1, ING2, ING3, ING4, ING5, INHBA, INHBE, INIP, INKA1, INKA2, INO80, INO80B, INO80B-WBP1, INO80C, INO80D, INO80E, INPP4A, INPP4B, INPP5A,
INPP5B, INPP5D, INPP5E, INPP5F, INPP5K, INPPL1, INS, INSC, INSIG1, INSIG2, INSL6, INSM1, INSR, INSYN1, INTS1, INTS10, INTS11, INTS12, INTS13, INTS14, INTS15, INTS2, INTS3, INTS4, INTS5,
INTS6, INTS6L, INTS7, INTS8, INTS9, INTU, INVS, IP6K1, IP6K2, IP6K3, IPMK, IPO11, IPO13, IPO4, IPO5, IPO7, IPO8, IPO9, IPPK, IQANK1, IQCB1, IQCC, IQCE, IQCH, IQCK,
IQCN, IQGAP1, IQGAP2, IQGAP3, IQSEC1, IQUB, IRAG2, IRAK1BP1, IRAK2, IRAK3, IRAK4, IREB2, IRF1, IRF2, IRF2BP1, IRF2BP2, IRF2BPL, IRF3, IRF5, IRF6, IRF7, IRF8, IRF9, IRGQ, IRS1,
IRS2, IRS4, IRX2-DT, ISCA1, ISCA2, ISCU, ISG15, ISG20, ISG20L2, ISLR2, ISOC1, ISOC2, IST1, ISX, ISY1, ISYNA1, ITCH, ITFG1, ITFG2, ITGA1, ITGA2B, ITGA3, ITGA4, ITGA5, ITGA6,
ITGA7, ITGA8, ITGA9, ITGAE, ITGAL, ITGAV, ITGAX, ITGB1, ITGB1BP1, ITGB2, ITGB3, ITGB3BP, ITGB4, ITGB5, ITGB7, ITGB8, ITGBL1, ITIH2, ITIH4, ITK, ITLN2, ITM2C, ITPA, ITPK1, ITPKA,
ITPKB, ITPKC, ITPR1, ITPR2, ITPR3, ITPRID2, ITPRIP, ITPRIPL1, ITPRIPL2, ITSN1, ITSN2, IVD, IVNS1ABP, IWS1, IYD, IZUMO1, IZUMO4, JADE1, JADE2, JADE3, JAG1, JAG2, JAGN1, JAK2, JAK3,
JAKMIP1, JAKMIP2, JAM3, JAML, JARID2, JAZF1, JCAD, JDP2, JKAMP, JMJD1C, JMJD4, JMJD6, JMJD7, JMJD8, JMY, JOSD1, JOSD2, JPH1, JPT1, JPT2, JRK, JRKL, JSRP1, JTB, JUN,
JUNB, JUND, JUP, KALRN, KANK1, KANK2, KANK3, KANSL1, KANSL1L, KANSL2, KANSL3, KANTR, KARS1, KAT14, KAT2A, KAT2B, KAT5, KAT6A, KAT6B, KAT7, KAT8, KATNA1, KATNAL1, KATNAL2, KATNB1,
KATNBL1, KATNIP, KAZALD1, KAZN, KBTBD2, KBTBD3, KBTBD4, KBTBD6, KBTBD7, KBTBD8, KCMF1, KCNA6, KCNA7, KCNAB1, KCNAB2, KCNB1, KCNC1, KCNC2, KCNC3, KCNE2, KCNE4, KCNG1, KCNG3, KCNH1, KCNH2,
KCNH3, KCNH4, KCNIP2, KCNIP3, KCNJ10, KCNJ11, KCNJ2, KCNJ4, KCNJ6, KCNK1, KCNK10, KCNK12, KCNK4, KCNK5, KCNK7, KCNK9, KCNN3, KCNN4, KCNQ2, KCNQ4, KCNQ5, KCNS2, KCNS3, KCNT1, KCNU1,
KCP, KCTD1, KCTD10, KCTD11, KCTD12, KCTD13, KCTD14, KCTD15, KCTD16, KCTD18, KCTD19, KCTD2, KCTD20, KCTD21, KCTD3, KCTD4, KCTD5, KCTD6, KCTD7, KCTD8, KCTD9, KDELR1, KDELR2, KDF1, KDM1A,
KDM1B, KDM2A, KDM2B, KDM3A, KDM3B, KDM4A, KDM4B, KDM4C, KDM4D, KDM5A, KDM5B, KDM5C, KDM5D, KDM6A, KDM6B, KDM7A, KDM8, KDSR, KEAP1, KEL, KGD4, KHDC1, KHDC4, KHDRBS1, KHK,
KHNYN, KHSRP, KIAA0040, KIAA0232, KIAA0319L, KIAA0513, KIAA0586, KIAA0753, KIAA0825, KIAA0930, KIAA1143, KIAA1191, KIAA1217, KIAA1328, KIAA1549, KIAA1586, KIAA1671, KIAA1958, KIAA2013, KICS2, KIDINS220, KIF11, KIF13A, KIF13B, KIF14,
KIF15, KIF16B, KIF17, KIF18A, KIF18B, KIF19, KIF1A, KIF1B, KIF1C, KIF20A, KIF20B, KIF21A, KIF22, KIF23, KIF25, KIF26B, KIF27, KIF2A, KIF2C, KIF3A, KIF3B, KIF3C, KIF5A, KIF5B, KIF6,
KIF9, KIFAP3, KIFBP, KIFC1, KIFC2, KIFC3, KIN, KIRREL3, KIT, KIZ, KLC1, KLC2, KLC3, KLC4, KLF1, KLF10, KLF11, KLF13, KLF14, KLF15, KLF16, KLF2, KLF3, KLF4, KLF5,
KLF6, KLF7, KLHDC1, KLHDC10, KLHDC2, KLHDC3, KLHDC4, KLHDC8A, KLHDC8B, KLHDC9, KLHL11, KLHL12, KLHL17, KLHL18, KLHL2, KLHL20, KLHL21, KLHL22, KLHL23, KLHL24, KLHL25, KLHL26, KLHL27, KLHL28, KLHL29,
KLHL30, KLHL32, KLHL33, KLHL35, KLHL36, KLHL38, KLHL41, KLHL42, KLHL5, KLHL6, KLHL7, KLHL8, KLHL9, KLK10, KLK11, KLK2, KLK8, KLLN, KLRG1, KLRG2, KMT2A, KMT2B, KMT2C, KMT2D, KMT2E,
KMT5A, KMT5B, KMT5C, KNG1, KNL1, KNOP1, KNSTRN, KNTC1, KPNA1, KPNA2, KPNA3, KPNA4, KPNA5, KPNA6, KPNA7, KPNB1, KPTN, KRABD2, KRABD3, KRABD4, KRAS, KRCC1, KREMEN1, KREMEN2, KRI1,
KRR1, KRT1, KRT13, KRT17, KRT19, KRT222, KRT7, KRT8, KRT80, KRT86, KRTAP1-4, KRTAP10-4, KRTAP10-6, KRTAP12-2, KRTAP17-1, KRTAP4-2, KRTAP4-6, KRTAP5-2, KRTAP5-5, KRTAP5-7, KRTCAP2, KRTCAP3, KRTDAP, KSR1, KTI12,
KTN1, KXD1, KY, KYAT1, KYAT3, KYNU, L1CAM, L2HGDH, L3HYPDH, L3MBTL1, L3MBTL2, L3MBTL3, L3MBTL4, LACC1, LACTB, LACTB2, LAD1, LAGE3, LAMA3, LAMA4, LAMA5, LAMB1, LAMB2, LAMB3, LAMC2,
LAMP1, LAMP2, LAMP3, LAMTOR1, LAMTOR2, LAMTOR3, LAMTOR4, LAMTOR5, LANCL1, LANCL2, LAP3, LAPTM4A, LAPTM4B, LAPTM5, LARGE1, LARP1, LARP1B, LARP4, LARP4B, LARP7, LARS1, LARS2, LAS1L, LASP1, LASP1NB,
LAT, LAT2, LATS1, LATS2, LAYN, LBH, LBHD1, LBR, LBX2, LCA5, LCA5L, LCE1E, LCK, LCLAT1, LCMT1, LCMT2, LCN10, LCN12, LCN15, LCN2, LCN8, LCOR, LCORL, LCP1, LCP2,
LDAF1, LDAH, LDB1, LDB2, LDB3, LDHA, LDHAL6A, LDHAL6B, LDHB, LDHC, LDLR, LDLRAD1, LDLRAD3, LDLRAD4, LDLRAP1, LEAP2, LEF1, LEFTY1, LEFTY2, LEKR1, LEMD1, LEMD2, LEMD3, LENEP, LENG1,
LENG8, LEO1, LEPR, LEPROT, LETM1, LETM2, LETMD1, LFNG, LGALS1, LGALS3, LGALS3BP, LGALS4, LGALS7, LGALS8, LGALSL, LGI4, LGMN, LGR4, LGR6, LHB, LHFPL2, LHFPL3, LHFPL5, LHFPL6, LHPP,
LHX1, LHX3, LHX4, LHX6, LIAS, LIAT1, LIG1, LIG3, LIG4, LILRA2, LILRA4, LILRB1, LILRB3, LIMA1, LIMD1, LIMD2, LIME1, LIMK1, LIMK2, LIMS1, LIMS2, LIN28A, LIN28B, LIN37, LIN52,
LIN54, LIN7B, LIN7C, LIN9, LINC02881, LINC02898, LINC03040, LINGO1, LINS1, LIPA, LIPC, LIPE, LIPG, LIPT1, LIPT2, LITAF, LIX1L, LLGL1, LLGL2, LLPH, LMAN1, LMAN1L, LMAN2, LMAN2L, LMBR1,
LMBR1L, LMBRD1, LMBRD2, LMCD1, LMF1, LMF2, LMLN, LMNA, LMNB1, LMNB2, LMNTD1, LMNTD2, LMO2, LMO4, LMO7, LMOD1, LMTK1, LMTK2, LMTK3, LNP1, LNPEP, LNPK, LNX1, LNX2, LOC102723971,
LOC102724560, LOC102724594, LOC400499, LOC402624, LOC440313, LOC441493, LOC645967, LOC730098, LONP1, LONP2, LONRF1, LONRF3, LOX, LOXHD1, LOXL3, LPAR1, LPAR2, LPAR3, LPAR5, LPCAT1, LPCAT3, LPCAT4, LPGAT1, LPIN1, LPIN2,
LPIN3, LPP, LPXN, LRATD2, LRBA, LRCH1, LRCH3, LRCH4, LRFN2, LRFN4, LRG1, LRGUK, LRIF1, LRIG1, LRIG2, LRIG3, LRMDA, LRP1, LRP10, LRP11, LRP12, LRP1B, LRP2, LRP2BP, LRP3,
LRP4, LRP5, LRP5L, LRP6, LRP8, LRPAP1, LRPPRC, LRR1, LRRC1, LRRC10B, LRRC14, LRRC14B, LRRC15, LRRC2, LRRC20, LRRC23, LRRC24, LRRC27, LRRC28, LRRC32, LRRC34, LRRC36, LRRC37A3, LRRC37B, LRRC4,
LRRC40, LRRC41, LRRC42, LRRC43, LRRC45, LRRC46, LRRC47, LRRC49, LRRC4C, LRRC56, LRRC57, LRRC58, LRRC59, LRRC61, LRRC63, LRRC71, LRRC74B, LRRC75A, LRRC75B, LRRC8A, LRRC8B, LRRC8C, LRRC8D, LRRC8E, LRRC9,
LRRFIP1, LRRFIP2, LRRIQ1, LRRIQ3, LRRN1, LRRN2, LRSAM1, LRTOMT, LRWD1, LSG1, LSM1, LSM10, LSM11, LSM12, LSM14A, LSM14B, LSM2, LSM4, LSM5, LSM6, LSM7, LSM8, LSP1, LSR, LSS,
LST1, LTA4H, LTAP1, LTB4R, LTBP1, LTBP2, LTBP3, LTBP4, LTBR, LTC4S, LTN1, LTO1, LTV1, LUC7L, LUC7L2, LUC7L3, LURAP1L, LUZP1, LUZP2, LXN, LY6E, LY6G5C, LY6K, LY75, LY9,
LY96, LYAR, LYG2, LYL1, LYN, LYNX1, LYPD1, LYPD5, LYPD6, LYPD6B, LYPLA1, LYPLA2, LYPLAL1, LYRM1, LYRM2, LYRM4, LYRM7, LYRM9, LYSET, LYSMD1, LYSMD3, LYSMD4, LYST, LYZL2, LZIC,
LZTFL1, LZTR1, LZTS1, LZTS2, LZTS3, M1AP, M6PR, MAB21L3, MACC1, MACF1, MACIR, MACO1, MACROD1, MACROD2, MACROH2A1, MAD1L1, MAD2L1, MAD2L1BP, MAD2L2, MADCAM1, MADD, MAEA, MAEL, MAF, MAF1,
MAFA, MAFB, MAFF, MAFG, MAFK, MAGEA12, MAGED1, MAGED2, MAGI1, MAGI2, MAGI3, MAGOH, MAGOHB, MAGT1, MAJIN, MAK, MAK16, MAL2, MALL, MALSU1, MALT1, MAMDC4, MAML1, MAML2, MAML3,
MAMLD1, MAMSTR, MAN1A1, MAN1A2, MAN1B1, MAN1C1, MAN2A1, MAN2A2, MAN2B2, MAN2C1, MANBA, MANBAL, MANEA, MANEAL, MANF, MAOA, MAP1A, MAP1LC3A, MAP1LC3B, MAP1LC3B2, MAP1S, MAP2, MAP2K1, MAP2K2, MAP2K3,
MAP2K4, MAP2K5, MAP2K6, MAP2K7, MAP3K1, MAP3K10, MAP3K11, MAP3K12, MAP3K13, MAP3K14, MAP3K2, MAP3K20, MAP3K21, MAP3K3, MAP3K4, MAP3K5, MAP3K6, MAP3K7, MAP3K7CL, MAP3K8, MAP3K9, MAP4, MAP4K1, MAP4K2, MAP4K3,
MAP4K4, MAP4K5, MAP6D1, MAP7, MAP7D1, MAP7D3, MAP9, MAPDA, MAPK1, MAPK10, MAPK11, MAPK12, MAPK13, MAPK14, MAPK1IP1L, MAPK3, MAPK6, MAPK7, MAPK8, MAPK8IP2, MAPK8IP3, MAPK9, MAPKAP1, MAPKAPK2, MAPKAPK3,
MAPKAPK5, MAPKBP1, MAPRE1, MAPRE2, MAPRE3, MAPT, MARCHF10, MARCHF2, MARCHF3, MARCHF4, MARCHF5, MARCHF6, MARCHF7, MARCHF8, MARCHF9, MARCKSL1, MARF1, MARK2, MARK3, MARK4, MARS1, MARS2, MARVELD1, MARVELD2, MARVELD3,
MAS1L, MASP2, MAST1, MAST2, MAST3, MAST4, MASTL, MAT1A, MAT2A, MAT2B, MATCAP1, MATCAP2, MATK, MATN1, MATN2, MATR3, MAU2, MAVS, MAX, MAZ, MB, MBD1, MBD2, MBD3, MBD3L1,
MBD4, MBD5, MBD6, MBIP, MBLAC1, MBLAC2, MBNL1, MBNL2, MBNL3, MBOAT1, MBOAT2, MBOAT7, MBP, MBTD1, MBTPS1, MBTPS2, MC5R, MCAM, MCAT, MCC, MCCC1, MCCC2, MCEE, MCF2L, MCF2L2,
MCFD2, MCL1, MCM10, MCM2, MCM3, MCM3AP, MCM4, MCM5, MCM6, MCM7, MCM8, MCM9, MCMBP, MCMDC2, MCOLN1, MCOLN2, MCOLN3, MCPH1, MCRIP1, MCRIP2, MCRS1, MCTP1, MCTP2, MCU, MCUB,
MCUR1, MDC1, MDGA1, MDH1, MDH1B, MDH2, MDK, MDM2, MDM4, MDN1, MDP1, MDS2, ME1, ME3, MEA1, MEAF6, MEAK7, MECP2, MECR, MED1, MED10, MED11, MED12, MED12L, MED13,
MED13L, MED14, MED15, MED16, MED17, MED18, MED19, MED20, MED21, MED22, MED23, MED24, MED25, MED26, MED27, MED28, MED29, MED30, MED31, MED4, MED6, MED7, MED8, MED9, MEDAG,
MEF2A, MEF2B, MEF2C, MEF2D, MEGF11, MEGF6, MEGF8, MEGF9, MEI1, MEIG1, MEIOB, MEIOC, MEIS1, MELK, MELTF, MEMO1, MEN1, MEPCE, MERTK, MESD, MESP2, MEST, MET, METAP1, METAP1D,
METAP2, METRN, METRNL, METTL1, METTL13, METTL14, METTL15, METTL16, METTL17, METTL18, METTL21A, METTL22, METTL23, METTL25, METTL25B, METTL26, METTL27, METTL2A, METTL2B, METTL3, METTL4, METTL5, METTL6, METTL8, METTL9,
MEX3A, MEX3B, MEX3C, MEX3D, MFAP1, MFAP3, MFAP3L, MFAP4, MFAP5, MFF, MFGE8, MFHAS1, MFN1, MFN2, MFNG, MFSD1, MFSD11, MFSD12, MFSD2A, MFSD2B, MFSD8, MGA, MGAT1, MGAT2, MGAT3,
MGAT4A, MGAT4B, MGAT5, MGAT5B, MGLL, MGME1, MGMT, MGRN1, MGST1, MGST2, MGST3, MIA2, MIA3, MIB1, MIB2, MICAL1, MICAL2, MICAL3, MICALL1, MICALL2, MICB, MICOS10, MICOS10-NBL1, MICOS13, MICU1,
MICU2, MICU3, MID1, MID1IP1, MIDEAS, MIDN, MIEF1, MIEF2, MIEN1, MIER1, MIER2, MIER3, MIF, MIF4GD, MIGA1, MIGA2, MIIP, MIMS1, MINAR1, MINDY1, MINDY2, MINDY3, MINDY4, MINK1, MINPP1,
MIOS, MIOX, MIPEP, MIPOL1, MIS12, MIS18A, MIS18BP1, MISFA, MISO1, MISP3, MITD1, MITF, MIX23, MKI67, MKKS, MKLN1, MKNK1, MKNK2, MKRN1, MKRN2, MKRN2OS, MKS1, MLC1, MLEC, MLF1,
MLF2, MLH1, MLH3, MLKL, MLLT1, MLLT10, MLLT3, MLLT6, MLPH, MLST8, MLX, MLXIP, MLXIPL, MLYCD, MMAB, MMACHC, MMADHC, MMD, MME, MMEL1, MMGT1, MMP11, MMP14, MMP15, MMP19,
MMP23B, MMP25, MMP28, MMRN1, MMRN2, MMS19, MMS22L, MMUT, MN1, MNAT1, MND1, MNMIP1, MNS1, MNT, MNX1, MOAP1, MOB1A, MOB1B, MOB3A, MOB3B, MOB3C, MOB4, MOCS1, MOCS2, MOCS3,
MOGAT1, MOGAT3, MOGS, MOK, MON1A, MON1B, MON2, MORC2, MORC3, MORF4L1, MORF4L2, MORN1, MORN2, MORN3, MORN4, MORN5, MOSMO, MOSPD2, MOSPD3, MOV10, MOV10L1, MPC1, MPC2, MPDU1, MPDZ,
MPG, MPHOSPH10, MPHOSPH6, MPHOSPH8, MPHOSPH9, MPI, MPIG6B, MPLKIP, MPND, MPO, MPP1, MPP2, MPP3, MPPE1, MPPED2, MPRIP, MPST, MPV17, MPV17L, MPV17L2, MPZ, MPZL1, MPZL2, MR1, MRAP,
MRAS, MRC2, MRE11, MREG, MRFAP1, MRFAP1L1, MRGBP, MRGPRF, MRI1, MRM1, MRM2, MRM3, MRNIP, MRO, MROH1, MROH2A, MROH5, MROH6, MROH8, MRPL1, MRPL10, MRPL11, MRPL12, MRPL13, MRPL14,
MRPL15, MRPL16, MRPL17, MRPL18, MRPL19, MRPL2, MRPL20, MRPL21, MRPL22, MRPL24, MRPL27, MRPL28, MRPL3, MRPL30, MRPL32, MRPL33, MRPL34, MRPL35, MRPL36, MRPL37, MRPL38, MRPL39, MRPL4, MRPL40, MRPL41,
MRPL42, MRPL43, MRPL44, MRPL45, MRPL46, MRPL47, MRPL49, MRPL50, MRPL51, MRPL52, MRPL53, MRPL54, MRPL55, MRPL57, MRPL58, MRPL9, MRPS10, MRPS11, MRPS12, MRPS14, MRPS15, MRPS16, MRPS17, MRPS18A, MRPS18B,
MRPS18C, MRPS2, MRPS21, MRPS22, MRPS23, MRPS24, MRPS25, MRPS26, MRPS27, MRPS28, MRPS30, MRPS31, MRPS33, MRPS34, MRPS35, MRPS5, MRPS6, MRPS7, MRPS9, MRRF, MRS2, MRTFA, MRTFB, MRTO4, MS4A1
